# PRDM2 (PR/SET domain 2)

Organism: Homo sapiens
Source: DoRothEA, low-confidence levels D and E
Confidence scale: A (highest, curated) to E (lowest, predicted from motifs or co-expression)

Confidence E, positive mode of regulation (336):
MAU2, NCBP3, HELZ, ITSN2, FUBP1, ZBTB34, NDUFS6, BACH2, WDR19, ZNF850, HECTD4, EIF4ENIF1, ZNF37A, BCLAF1, GOSR1, CBL, WAC, DICER1, ASH1L, ZNF891, OTUD5, ATXN1, BICD2, SART3, NOL8,
UBXN7, ATOX1, MECP2, ATG2B, KLF7, PUM1, LPIN1, ADNP, WDTC1, YLPM1, KIDINS220, FAM193A, AGO2, RC3H2, DDX17, RC3H1, PCM1, ZSCAN29, PHF10, PRRC2C, BOD1L1, IPO9, BDP1, ZNF354C, PRP4K,
ELF2, ZNF383, SPEN, ZNF264, MLLT10, LRRK1, NSD3, BRD3, ZBED6, PRR14L, WDR37, TAF1, ATP5PO, USP42, NFAT5, KRIT1, MED28, PHF21A, BRD2, HIVEP1, LMTK2, MLLT6, NOTCH2, SNX27, ZNF644,
EDC4, RBBP6, TBC1D20, PRKD3, RPRD2, FAM120B, ARID1A, AMMECR1L, ATXN3, ZFHX3, ZNF24, RABGAP1, CCDC93, RPAP2, MBD1, PRPF38B, LRCH3, MOSMO, NXF1, SON, USP22, CASTOR3P, DDX6, ZNF555, STK4,
TRIM44, SCAF8, MED17, SCAF4, SMCHD1, RIC1, NDEL1, CDK12, DIDO1, NIPBL, HIF1AN, MYO5A, ICE1, ACIN1, EP300, MDN1, KMT2A, UBR5, SHPRH, ZNF510, RBBP5, ZC3H14, HIVEP2, MPHOSPH8, KDM3B,
VGLL4, TMED8, SMARCC2, COX7A2, RBM33, BTN2A1, ZNF397, ZNF384, SOCS7, YTHDC1, RSBN1, NCOA3, KHNYN, ZBTB5, SENP2, CHERP, RNMT, ZXDC, ATXN1L, ZNF142, MSL3, HP1BP3, XPC, AFF1, WDR26,
COX4I1, JMY, COX5B, ZNF286A, ANKRD11, MMP14, NDUFB7, ZFC3H1, THUMPD1, SIK3, NEMP1, CNOT2, BRAF, ZNF699, CRAMP1, VPS13D, RSRC2, KIAA0586, SACS, CEP295, KIF1B, UQCRQ, PAFAH1B1, STAT5B, CEP350,
SMCR8, MED23, ITPR3, CELF1, AKAP11, KLHL36, SF3B1, CREBRF, ARHGEF11, AGO3, SETD2, GOLGB1, MGA, COX6A1, ZFYVE26, PURB, CPSF7, PTAR1, UIMC1, PHC3, CDK13, BPTF, PRRC2B, ANKRD17, WASF1,
CAPN7, RNF146, ATP5MC3, MSI2, UNKL, TIAL1, ZCCHC8, SRRM1, MCM3AP, KDM5A, EP400, UQCR11, WIPF2, RNF217, SSH1, NEK9, PHF20L1, CTDSP2, PIKFYVE, SP1, NR2C2, BTAF1, ZNF791, MARF1, SLTM,
KDM2A, SYNGAP1, COX8A, ZBTB1, KMT2E, MYCBP2, IRGQ, PI4KA, PCNX1, PCF11, TUT4, TERF2IP, POM121C, GATAD2B, TRAFD1, BAZ2A, CHD6, VPS13B, HERC1, NRF1, TRRAP, BRD10, BCL2L11, KAT6A, BRD1,
CSNK1G1, FBXO11, EDRF1, DCAF5, MDC1, CASP2, COX7B, ANKRD12, ASAP1, ANKRD44, CFLAR, AKAP13, GPATCH8, UBE3B, ZNF343, ZBTB44, KMT5A, KMT2C, PATL1, CDK5RAP2, CHD8, TRIM56, KMT2D, ANKFY1, ZNF317,
NEMF, MEF2A, SCAF11, SRRM2, EHMT1, DYRK1A, TTBK2, PIGG, DCP1A, GGNBP2, DST, HDAC4, RESF1, WDFY3, MAML1, GPATCH2L, GIT2, RUBCN, GEMIN4, ASB1, BTBD7, CLDND1, ARID1B, METTL8, NFRKB,
WNK1, SUGP2, INO80D, FER, TEX10, RPRD1B, CDKL5, SETDB1, ZNF175, CHD2, ZNF655, CNOT4, PRDM11, SBNO1, NUDCD3, ZNF445, EPG5, PHF2, UBN2, UBE4A, FBH1, BICRAL, STRIP1, ZNF8, MAP3K3,
CSRNP2, USP47, ZNF263, MAPKBP1, CREBBP, ZBED5, ARNT, LUZP1, THRAP3, ZSWIM8, SMG1
